microRNA set: chr7 126590212 126590711
Species: Rattus norvegicus
Database: miEAA, miRBase Cluster precursor

microRNAs (2):
rno-let-7b, rno-let-7c-2
